# GPR37L1

Organism: Homo sapiens
Source: miEAA, NPInter mature

microRNAs (3):
- hsa-miR-9-3p
- hsa-miR-493-3p
- hsa-miR-129-2-3p
